# central zone of the optic tectum

Organism: Danio rerio
Source: ZFIN single-gene phenotypes, by affected structure or process
Aspect: zebrafish anatomy

Genes whose perturbation gives this phenotype (1):
- fbl (fibrillarin rRNA 2'-O-methyltransferase): (neurogenesis arrested) fbl<hi2581Tg/hi2581Tg> ZDB-PUB-180227-2

Identifier: ZFA:0000327
Parent terms: is a anatomical entity; is a multi-tissue structure; part of optic tectum
